microRNA set: nucleoside monophosphate biosynthetic process
Species: Homo sapiens
Database: miEAA, miRPathDB GO Biological process mature

microRNAs (5):
hsa-miR-484, hsa-miR-4799-5p, hsa-miR-34a-5p, hsa-miR-10a-5p, hsa-miR-7114-5p
